# P10.papp

Organism: Caenorhabditis elegans
Source: Alliance of Genome Resources curated wild-type expression

Hook, contains nucleus P10.papp

Genes expressed here (1):
- mab-5 (Homeobox protein mab-5): (Nematoda Life Stage, immunohistochemistry) PMID:8103754

Identifier: WBbt:0004375
Parent terms: is a hook hypodermal cell
